Docosahexaenoic acid
Homo sapiens, miEAA, SM2miR mature

microRNAs (17):
hsa-miR-374b-5p, hsa-miR-191-5p, hsa-miR-143-3p, hsa-let-7e-5p, hsa-let-7f-5p, hsa-miR-192-5p, hsa-miR-141-3p, hsa-miR-1283, hsa-miR-30a-5p, hsa-miR-658, hsa-miR-1-3p, hsa-miR-30c-5p, hsa-miR-29b-3p, hsa-miR-221-3p, hsa-miR-193b-3p, hsa-miR-181a-5p, hsa-miR-330-3p
